Organism: Rattus norvegicus
Source: miEAA, GO Annotations indirect mature

microRNAs (11):
rno-miR-1-3p, rno-miR-125a-5p, rno-miR-132-3p, rno-miR-140-3p, rno-miR-15b-5p, rno-miR-16-5p, rno-miR-290, rno-miR-29b-3p, rno-miR-338-3p, rno-miR-34a-5p, rno-miR-664-3p

microRNA set: response to amyloid-beta (GO:1904645)
